# UBP1 (upstream binding protein 1)

Organism: Homo sapiens
Source: ChEA3 tissue library, lung
Content: genes co-expressed with the factor in samples of this tissue

Co-expressed genes (300):
PAFAH1B1, UBE2E1, BCL2L2, DYNC1LI2, PDCD6IP, DDX17, PIP4K2B, ZMYND11, PTPN21, ATXN1L, DYNLL2, ZBTB4, AHSA2P, SRRM2, PUM2, FBXO11, HDAC7, FUS, ACIN1, GABBR1, NDST1, HNRNPA3, WWC2, SEPTIN10, PICALM,
HNRNPUL2, WDR26, PHF2, CPSF7, SNX1, EPB41L2, TJP1, HNRNPH1, CRAMP1, LENG8, APP, SF1, TAOK2, YAP1, PBX2, ARHGEF2, ZNF664, C5orf24, RBM26, WDR6, ADD1, ARHGEF11, SKI, CREBZF, ADCY6,
CHD3, MYO1C, SEPTIN2, ZCCHC14, LAMB2, MTARC2, RAB11FIP3, ABR, KHNYN, FAM168B, KIF1C, NRBP2, MINK1, RPL22, SUPT6H, FAM156A, PPP3R1, FHOD1, PKD2, ARHGEF17, PPP2CB, ARAP3, FAR1, DHX38, CIRBP,
MLLT1, CTDSP2, TOM1L2, EIF3A, SH3D19, QKI, ANKFY1, SPIN1, MYO1B, PHF10, AKAP11, ARGLU1, KANK2, TBC1D9, CYBRD1, CAMKK2, LAMP1, ZDHHC17, RTKN2, MZF1, RBMS2, FMNL2, MAN2C1, GPRASP1, TOP2B,
NPNT, ENGASE, EPB41L5, HNRNPH3, SLC25A27, SLC7A6, SELENOP, CTNND1, PURB, APLP2, ZBTB40, RNF145, TAF1C, SP1, OGA, FERMT2, TARDBP, CNOT12, AP1G1, DYRK1A, NFE2L1, SYNPO, MSL1, SRSF11, SEC16A,
RANBP10, DNAJB2, SNRNP70, IGIP, TMEM94, RAD23B, MARF1, ALS2CL, DAB2IP, MLLT6, PITPNA, ASXL1, GOLGA8A, C2CD5, DDX3X, DVL3, FZD1, RBPMS, POGZ, ACTR2, ATP2C1, RAVER2, LDB1, KDM2A, VASH1,
SCARB2, GIGYF1, WWC3, PEX5, SLC12A4, KITLG, TATDN2, WDR11, HERC2P2, DNAAF9, KIDINS220, CLIC5, MT-ND6, TNRC6A, CGNL1, TNS1, GOLGA8B, SMCR8, TBX4, LMO7, SYNCRIP, RBM25, EPAS1, AGAP3, DDX39B,
CAPN2, ZMIZ1, VPS39, STX2, ADH1B, PHC1, AXIN2, AC000078.5, MATN3, CAMSAP2, RPS24, RERE, PCMTD2, RP4-816N1.8, SAP30L, CDC42BPB, MT-CO1, MORF4L1, EDNRA, LRRC39, MCM3AP, ARF3, KLF13, HNRNPDL, TNS2,
ARHGAP21, MEF2A, KCTD12, SETD1B, ATN1, TAF5L, MAP4, CDV3, RAB11FIP2, MBD6, SENP3, AHNAK, TANC1, SEC24C, DHCR24, MYH10, ZRANB2, RP11-110I1.5, MYO15B, PALM2AKAP2, NCOA5, MPRIP, ITPRID2, SPTBN1, CYYR1,
ZNF189, SEPTIN8, ENTREP1, MPDZ, SHANK3, TEAD1, PLXND1, EXOC7, TNS3, GNB1, TMEM63B, ATXN7L3, YJEFN3, SORBS3, DESI2, VEGFA, RBM6, ZFYVE9, SCN4B, SNX33, NEO1, PPP3CB, CLIC4, TIMP3, PRPF8,
CAVIN1, MED13L, TM9SF3, ZNF740, TPT1, LIMD1, ILF3, PAN2, TEX261, ARHGAP35, GBF1, TRPC1, LUC7L3, KAT2A, OGT, KIAA0408, GORASP1, ZNF592, AQP4, PTPRM, GNAQ, RHOQ, PLCG1, ZFP91, INO80E,
C1orf198, LTBP4, EFCC1, SUGP2, TIA1, RAPGEF1, TSC1, TMX3, CDC50A, HP1BP3, KCTD3, TRIM25, ECM2, EFNB2, BLTP2, SEC63, CTC-436P18.5, PRRC2B, EDEM1, ARAP1, NTN4, CNTROB, CREBBP, KMT2D, KIF13A
